Gene set: Meibomian Gland Dysfunction
Species: Homo sapiens
Database: Harmonizome dataset DisGeNET Gene-Disease Associations
Link: https://www.disgenet.org/browser/0/1/0/C1275684
Set type: disease
Association: gene-disease associations curated from genetic association studies
Measurement: genetic association by data aggregation from genome-wide association and other genetic association studies

Genes (23):
APOE, CCL3, CHIA, CXCL8, FGF2, GPRC5A, HRNR, HSP90AA1, IL17A, IL1B, IL6, KRT14, LPO, MBTPS2, MMP9, ORM1, PPARG, SCD, SERPINF1, SMYD5, SPRR3, TGFB1, TNF
